Relations of Homo sapiens OR10J5 in curated interaction databases, through Pathway Commons

OR10J5 interacts with PCDHB3 (BioGRID) [PMID 33961781].